# positive regulation of Rho protein signal transduction

Organism: Danio rerio
Source: Gene Ontology annotations
Aspect: biological process
Evidence codes: IBA biological aspect of ancestor; IEA electronic annotation; IMP mutant phenotype

Any process that activates or increases the frequency, rate or extent of Rho protein signal transduction.

Genes annotated directly (2):
- si:dkey-29b11.3 (si:dkey-29b11.3): involved in, IEA; IBA
- abraa (actin binding Rho activating protein a): involved in, IEA; IBA

Genes annotated directly: involved in, IBA (7):
- itsn2b (intersectin 2b)
- arhgef3l (Rho guanine nucleotide exchange factor (GEF) 3, like)
- arhgef3 (Rho guanine nucleotide exchange factor 3)
- arhgef49 (Rho guanine nucleotide exchange factor 49)
- f2rl1.2 (F2R like trypsin receptor 1, tandem duplicate 2)
- akap13b (A-kinase anchoring protein 13b)
- net1 (neuroepithelial cell transforming 1)

Shown not to apply (1):
- robo4 (roundabout, axon guidance receptor, homolog 4 (Drosophila)): acts upstream of or within, IMP PMID:16481322

Identifier: GO:0035025
Synonyms: up regulation of Rho protein signal transduction; up-regulation of Rho protein signal transduction; upregulation of Rho protein signal transduction
Parent terms: is a regulation of Rho protein signal transduction; is a positive regulation of small GTPase mediated signal transduction
Regulates: positively regulates Rho protein signal transduction
